Organism: Drosophila melanogaster
Source: TFLink, small-scale evidence

Targets (6):
- repo (reversed polarity): electrophoretic mobility shift assay [REDfly]; PMID 23468431, 20965965; electrophoretic mobility shift assay [REDfly]; PMID 23468431, 20965965
- vg (vestigial): electrophoretic mobility shift assay [REDfly]; PMID 23468431, 20965965
- grh (grainy head): electrophoretic mobility shift assay [REDfly]; PMID 23468431, 20965965
- ham (hamlet): electrophoretic mobility shift assay [REDfly]; PMID 23468431, 20965965
- fng (fringe): electrophoretic mobility shift assay [REDfly]; PMID 23468431, 20965965
- ttk (tramtrack): electrophoretic mobility shift assay [REDfly]; PMID 23468431, 20965965

Transcription factor: insv (insensitive)
